Gene set: decreased post-tetanic potentiation
Species: Mus musculus (genes given as human orthologs)
Database: Harmonizome dataset MPO Gene-Phenotype Associations
Description: reduction in the size or duration of potentials that persist after tetanic stimulation of central synapses (Mammalian Phenotype Ontology, MP_0002922)
Link: http://www.informatics.jax.org/searches/Phat.cgi?id=MP:0002922
Set type: phenotype
Association: gene-phenotype associations from phenotyping studies of knockout mice
Measurement: association by various assays depending on phenotype

Genes (11):
- ATXN7 (ataxin 7)
- CNGA2 (cyclic nucleotide gated channel subunit alpha 2)
- CYBB (cytochrome b-245 beta chain)
- GRIK3 (glutamate ionotropic receptor kainate type subunit 3)
- GRM4 (glutamate metabotropic receptor 4)
- MAPK9 (mitogen-activated protein kinase 9)
- SCT (secretin)
- SHANK3 (SH3 and multiple ankyrin repeat domains 3)
- SYN2 (synapsin II)
- SYNGR1 (synaptogyrin 1)
- USP14 (ubiquitin specific peptidase 14)
